Organism: Rattus norvegicus
Source: Alliance of Genome Resources disease annotations
Evidence codes: IEA electronic annotation

Associated genes (2):
- Col1a1 (collagen type I alpha 1 chain): implicated via orthology, IEA based on COL1A1 (Hsa), Col1a1 (Mmu)
- Col1a2 (collagen type I alpha 2 chain): implicated via orthology, IEA based on COL1A2 (Hsa)

Disease: osteogenesis imperfecta type 4
An osteogenesis imperfecta that is characterized by bone fragility and normal sclerae and has material basis in dominantly inherited mutations in the COL1A1 gene on chromosome 17q21.33 or the COL1A2 gene on chromosome 7q21.3.
Identifier: DOID:0110340
Synonyms: OI4; OI, type IV; osteogenesis imperfecta type IV; osteogenesis imperfecta with normal sclera; osteogenesis imperfecta with normal sclerae
Parent terms: is a autosomal dominant disease; is a osteogenesis imperfecta
